Organism: Homo sapiens
Source: miEAA, NPInter mature

microRNAs (12):
hsa-miR-151a-3p, hsa-miR-138-2-3p, hsa-miR-339-5p, hsa-miR-3139, hsa-miR-3184-3p, hsa-miR-708-3p, hsa-miR-874-3p, hsa-miR-28-3p, hsa-miR-151b, hsa-miR-31-5p, hsa-miR-205-5p, hsa-miR-423-5p

microRNA set: BRD2-IT1
